# SKP1

Organism: Homo sapiens
Source: Harmonizome dataset Hub Proteins Protein-Protein Interactions
Set type: hub protein
Association: protein-hub protein associations from aggregated protein-protein interaction data
Measurement: association by data aggregation

S-phase kinase-associated protein 1. This gene encodes a component of SCF complexes, which are composed of this protein, cullin 1, a ring-box protein, and one member of the F-box family of proteins. This protein binds directly to the F-box motif found in F-box proteins. SCF complexes are involved in the regulated ubiquitination of specific protein substrates, which targets them for degradation by the proteosome. Specific F-box proteins recognize different target protein(s), and many specific SCF substrates have been identified including regulators of cell cycle progression and development. Studies have also characterized the protein as an RNA polymerase II elongation factor. Alternative splicing of this gene results in two transcript variants. A related pseudogene has been identified on chromosome 7. [provided by RefSeq, Jul 2008] (NCBI Entrez Gene Database, 6500)

Genes (131):
- ADRM1 (ADRM1 26S proteasome ubiquitin receptor)
- ALDH16A1 (aldehyde dehydrogenase 16 family member A1)
- ATP6V1D (ATPase H+ transporting V1 subunit D)
- ATP6V1E1 (ATPase H+ transporting V1 subunit E1)
- ATP6V1F (ATPase H+ transporting V1 subunit F)
- ATP6V1H (ATPase H+ transporting V1 subunit H)
- BCOR (BCL6 corepressor)
- BMP15 (bone morphogenetic protein 15)
- BORA (BORA aurora kinase A activator)
- BTRC (beta-transducin repeat containing E3 ubiquitin protein ligase)
- CACYBP (calcyclin binding protein)
- CCNA2 (cyclin A2)
- CCNF (cyclin F)
- CCNG2 (cyclin G2)
- CDC23 (cell division cycle 23)
- CDC25A (cell division cycle 25A)
- CDC34 (cell division cycle 34, ubiquitin conjugating enzyme)
- CDC42EP3 (CDC42 effector protein 3)
- CDC45 (cell division cycle 45)
- CDCA3 (cell division cycle associated 3)
- CDK1 (cyclin dependent kinase 1)
- CDK9 (cyclin dependent kinase 9)
- CDKN1A (cyclin dependent kinase inhibitor 1A)
- CEBPZ (CCAAT enhancer binding protein zeta)
- CENPE (centromere protein E)
- CKS1B (CDC28 protein kinase regulatory subunit 1B)
- CTNNB1 (catenin beta 1)
- CUL1 (cullin 1)
- CUL7 (cullin 7)
- CYP19A1 (cytochrome P450 family 19 subfamily A member 1)
- DDX19B (DEAD-box helicase 19B)
- DIAPH2 (diaphanous related formin 2)
- DIAPH3 (diaphanous related formin 3)
- DYNLL1 (dynein light chain LC8-type 1)
- ELP1 (elongator acetyltransferase complex subunit 1)
- EPRS1 (glutamyl-prolyl-tRNA synthetase 1)
- ETV6 (ETS variant transcription factor 6)
- FAF1 (Fas associated factor 1)
- FBH1 (F-box DNA helicase 1)
- FBXL12 (F-box and leucine rich repeat protein 12)
- FBXL2 (F-box and leucine rich repeat protein 2)
- FBXL20 (F-box and leucine rich repeat protein 20)
- FBXL3 (F-box and leucine rich repeat protein 3)
- FBXL4 (F-box and leucine rich repeat protein 4)
- FBXL5 (F-box and leucine rich repeat protein 5)
- FBXL6 (F-box and leucine rich repeat protein 6)
- FBXL7 (F-box and leucine rich repeat protein 7)
- FBXL8 (F-box and leucine rich repeat protein 8)
- FBXO11 (F-box protein 11)
- FBXO15 (F-box protein 15)
- FBXO16 (F-box protein 16)
- FBXO17 (F-box protein 17)
- FBXO2 (F-box protein 2)
- FBXO25 (F-box protein 25)
- FBXO27 (F-box protein 27)
- FBXO3 (F-box protein 3)
- FBXO31 (F-box protein 31)
- FBXO32 (F-box protein 32)
- FBXO33 (F-box protein 33)
- FBXO34 (F-box protein 34)
- FBXO4 (F-box protein 4)
- FBXO41 (F-box protein 41)
- FBXO44 (F-box protein 44)
- FBXO46 (F-box protein 46)
- FBXO5 (F-box protein 5)
- FBXO6 (F-box protein 6)
- FBXO7 (F-box protein 7)
- FBXO8 (F-box protein 8)
- FBXO9 (F-box protein 9)
- FBXW11 (F-box and WD repeat domain containing 11)
- FBXW2 (F-box and WD repeat domain containing 2)
- FBXW4 (F-box and WD repeat domain containing 4)
- FBXW5 (F-box and WD repeat domain containing 5)
- FBXW7 (F-box and WD repeat domain containing 7)
- FBXW8 (F-box and WD repeat domain containing 8)
- FBXW9 (F-box and WD repeat domain containing 9)
- FDFT1 (farnesyl-diphosphate farnesyltransferase 1)
- FIGLA (folliculogenesis specific bHLH transcription factor)
- FMR1 (fragile X messenger ribonucleoprotein 1)
- FOXL2 (forkhead box L2)
- GCM1 (GCM transcription factor 1)
- GDI1 (GDP dissociation inhibitor 1)
- GLUD1 (glutamate dehydrogenase 1)
- GPS1 (G protein pathway suppressor 1)
- GSC2 (goosecoid homeobox 2)
- HEYL (hes related family bHLH transcription factor with YRPW motif like)
- HFM1 (helicase for meiosis 1)
- HNRNPK (heterogeneous nuclear ribonucleoprotein K)
- HNRNPU (heterogeneous nuclear ribonucleoprotein U)
- HSP90AB1 (heat shock protein 90 alpha family class B member 1)
- IKBKE (inhibitor of nuclear factor kappa B kinase subunit epsilon)
- KCNJ6 (potassium inwardly rectifying channel subfamily J member 6)
- KDM2A (lysine demethylase 2A)
- KDM2B (lysine demethylase 2B)
- MAF1 (MAF1 negative regulator of RNA polymerase III)
- MAPKAP1 (MAPK associated protein 1)
- MCM3 (minichromosome maintenance complex component 3)
- MCM4 (minichromosome maintenance complex component 4)
- MRPL15 (mitochondrial ribosomal protein L15)
- MYC (MYC proto-oncogene, bHLH transcription factor)
- NABP1 (nucleic acid binding protein 1)
- NEDD8 (NEDD8 ubiquitin like modifier)
- NFKB2 (nuclear factor kappa B subunit 2)
- NFKBIA (NFKB inhibitor alpha)
- NFKBIB (NFKB inhibitor beta)
- NFKBIE (NFKB inhibitor epsilon)
- NOBOX (NOBOX oogenesis homeobox)
- NR5A1 (nuclear receptor subfamily 5 group A member 1)
- PAK1IP1 (PAK1 interacting protein 1)
- PCGF1 (polycomb group ring finger 1)
- PGK1 (phosphoglycerate kinase 1)
- POP1 (POP1 ribonuclease P/MRP subunit)
- PPP1CA (protein phosphatase 1 catalytic subunit alpha)
- PPP1CC (protein phosphatase 1 catalytic subunit gamma)
- PRB1 (proline rich protein BstNI subfamily 1)
- RBL2 (RB transcriptional corepressor like 2)
- RBX1 (ring-box 1)
- RNF2 (ring finger protein 2)
- SARS2 (seryl-tRNA synthetase 2, mitochondrial)
- SKP1 (S-phase kinase associated protein 1)
- SKP2 (S-phase kinase associated protein 2)
- SLC2A4 (solute carrier family 2 member 4)
- SNRNP70 (small nuclear ribonucleoprotein U1 subunit 70)
- SUGT1 (SGT1 assembly cochaperone of MIS12 kinetochore complex)
- SULT1A1 (sulfotransferase family 1A member 1)
- TBK1 (TANK binding kinase 1)
- TBL1X (transducin beta like 1 X-linked)
- TRIM21 (tripartite motif containing 21)
- UBXN7 (UBX domain protein 7)
- YBX1 (Y-box binding protein 1)
- ZC3HC1 (zinc finger C3HC-type containing 1)

Link: http://www.ncbi.nlm.nih.gov/gene/6500
